# neurodevelopmental disorder with regression, abnormal movements, loss of speech, and seizures

Organism: Xenopus tropicalis
Source: Alliance of Genome Resources disease annotations
Evidence codes: IEA electronic annotation

A neurodegenerative disease that is characterized by neurodevelopmental regression that became apparent between 2 and 10 years of age after normal early development in most patients, although a few had mild early delays and that has material basis in heterozygous mutation in the IRF2BPL gene on chromosome 14q24.

Associated genes (2):
- irf2bp2 (interferon regulatory factor 2 binding protein 2): implicated via orthology, IEA based on Pits (Dme)
- irf2bpl (interferon regulatory factor 2 binding protein-like): implicated via orthology, IEA based on IRF2BPL (Hsa), Pits (Dme)

Identifier: DOID:0081327
Synonyms: NEDAMSS
Parent terms: is a neurodegenerative disease; is a epilepsy; is a Neurodevelopmental Disorders
